Relations of Homo sapiens ABCD1 in curated interaction databases, through Pathway Commons

ABCD1 interacts with ABCD2 (BIND/IntAct/BioGRID/HPRD) [PMID 10551832, 24658140]; ABCD3 (BIND/IntAct/BioGRID/HPRD) [PMID 10551832, 22939629]; AGPS (BioGRID) [PMID 22939629]; AKAP1 (BioGRID) [PMID 33961781, 34079125]; ANLN (BioGRID) [PMID 31586073]; APLNR (IntAct/BioGRID) [PMID 28514442, 33961781]; ATP2A1 (BioGRID) [PMID 33961781]; ATP2A3 (BioGRID) [PMID 33961781]; ATP2B2 (IntAct/BioGRID) [PMID 28514442, 33961781]; BACE2 (BioGRID) [PMID 33961781]; BCL2 (BioGRID) [PMID 33961781]; BSG (IntAct/BioGRID) [PMID 26186194, 28514442, 33961781]; CHCHD3 (BioGRID) [PMID 31536960]; CIAO2A (BioGRID) [PMID 33961781]; CMTM5 (BioGRID) [PMID 33961781]; CMTM8 (BioGRID) [PMID 33961781]; CNPY3 (BioGRID) [PMID 36966971]; CRELD1 (BioGRID) [PMID 33961781]; CTLA4 (BioGRID) [PMID 33961781]; DYNC1I2 (BioGRID) [PMID 33961781]; ECT2 (BioGRID) [PMID 31586073]; EEF1AKMT3 (BioGRID) [PMID 33961781]; ELAVL1 (BioGRID) [PMID 22939629]; EMC4 (BioGRID) [PMID 27342126]; EZH2 (BioGRID) [PMID 36517590].
ABCD1 interacts with FBXO6 (BioGRID) [PMID 32409323]; FSCN1 (BioGRID) [PMID 31298480]; GPR12 (BioGRID) [PMID 33961781]; GPR182 (BioGRID) [PMID 33961781]; HNRNPAB (IntAct/BioGRID) [PMID 30021884]; IMMT (BioGRID) [PMID 31536960]; IQCF1 (BioGRID) [PMID 26186194, 33961781]; ITPR3 (BioGRID) [PMID 22939629]; KIF14 (BioGRID) [PMID 31586073]; KIF20A (BioGRID) [PMID 31586073]; KIF23 (BioGRID) [PMID 31586073]; LMBR1L (BioGRID) [PMID 31073040]; MAP1B (BioGRID) [PMID 35777956]; MAS1 (IntAct/BioGRID) [PMID 28514442, 33961781]; MGARP (BioGRID) [PMID 33961781]; NDUFA12 (BioGRID) [PMID 22939629]; NDUFB4 (BioGRID) [PMID 22939629]; NDUFS1 (BioGRID) [PMID 31536960]; NTRK1 (BioGRID) [PMID 25921289]; PBXIP1 (BioGRID) [PMID 33961781]; PEX19 (BIND/IntAct/BioGRID/HPRD) [PMID 10777694, 11883941, 20531392]; PEX3 (BioGRID) [PMID 22939629, 34079125]; POT1 (BioGRID) [PMID 20811636]; RAB7A (IntAct/BioGRID) [PMID 26496610]; RANBP9 (BioGRID) [PMID 35833506].
ABCD1 interacts with RHOA (BioGRID) [PMID 31871319]; RND2 (BioGRID) [PMID 31871319]; RNF4 (BioGRID) [PMID 29180619]; RPSA (BioGRID) [PMID 21988832]; S100A2 (BioGRID) [PMID 33961781]; SAAL1 (BioGRID) [PMID 33961781]; SCN3B (IntAct/BioGRID) [PMID 28514442, 33961781]; SLC15A1 (IntAct/BioGRID) [PMID 28514442, 33961781]; SLC27A2 (BioGRID) [PMID 16781659]; SLC39A12 (IntAct/BioGRID) [PMID 28514442]; SLC39A4 (IntAct/BioGRID) [PMID 26186194, 28514442, 33961781]; TERF2 (BioGRID) [PMID 20811636]; TMEM9 (BioGRID) [PMID 33961781]; TOP3B (BioGRID) [PMID 35748872]; TRIM25 (BioGRID) [PMID 29117863]; TRIM67 (BioGRID) [PMID 36215168]; TTYH1 (BioGRID) [PMID 33961781]; VAPA (IntAct/BioGRID) [PMID 26496610]; VASN (IntAct/BioGRID) [PMID 28514442, 33961781]; VPS26B (IntAct/BioGRID) [PMID 26496610]; ZRANB1 (BioGRID) [PMID 35944360].